TG(18:1(9Z)/22:6(4Z,7Z,10Z,13Z,16Z,19Z)/18:2(9Z,12Z))
Homo sapiens, Harmonizome dataset HMDB Metabolites of Enzymes

Link: http://www.hmdb.ca/metabolites/HMDB50266
Set type: metabolite
Association: protein-metabolite associations by manual literature curation
Measurement: association by literature curation

Genes (34):
APOA1, APOA4, APOA5, APOB, APOC3, APOE, CD36, CEL, CES1, CETP, CPT1A, CPT1B, CPT2, DGAT1, DGAT2, LIPA, LIPC, LIPE, LIPF, LIPG, LPL, MGLL, MOGAT1, MOGAT2, MOGAT3,
MTTP, P4HB, PLB1, PNLIP, PNLIPRP1, PNLIPRP2, PNPLA3, PNPLA4, SLC27A1
